Organism: Homo sapiens
Source: KEA3, PIPs library
Content: binding partners predicted by PIPs

Interacting proteins (62):
ABL1, ADGRE2, ARHGEF5, BMX, C1QTNF4, CAMKK1, CBL, CBLB, CDC7, CRKL, CTTN, CXCR2, DLG1, EFEMP1, EFNA1, EFNA2, EFNA3, EFNA4, EFNA5, EFNB1, EFNB2, EFNB3, EPHA1, EPHA2, EPHA4,
EPHA5, EPHA7, EPHA8, EPHB2, EPHB3, EPHB4, EPHB6, FGFR2, FLT3, GRAP, IFRD2, IL15RA, INSL3, IQGAP1, IQGAP2, ITPKA, KLK3, MEP1B, NHERF2, PAK5, PDGFRB, PHC2, PHC3, PKN3, PPFIA3,
PTPRB, RIPK1, SHC3, SOS1, SRC, STIM2, TIAM1, WAS, WASL, WIPF1, ZAP70, ZP3

Kinase: EPHB1 (EPH receptor B1)
